Organism: Mus musculus
Source: Gene Ontology annotations
Aspect: biological process
Evidence codes: IBA biological aspect of ancestor; IDA direct assay; IEA electronic annotation; IGI genetic interaction; IMP mutant phenotype; ISO sequence orthology

Genes annotated directly (15):
- Adora2a (adenosine A2a receptor): acts upstream of or within, IGI with Grik2 (occurs in GABAergic neuron; occurs in corpus striatum) PMID:10704492
- Adrb1 (adrenergic receptor, beta 1): involved in, ISO
- Bdnf (brain derived neurotrophic factor): acts upstream of or within, IMP PMID:24201284
- Chrna4 (cholinergic receptor, nicotinic, alpha polypeptide 4): acts upstream of or within, IMP (occurs in pyramidal neuron; occurs in cortical layer II) PMID:17146052; IMP (occurs in pyramidal neuron; occurs in cortical layer III) PMID:17146052
- Cx3cl1 (C-X3-C motif chemokine ligand 1): involved in, ISO
- Drd4 (dopamine receptor D4): acts upstream of or within, IMP (occurs in pyramidal neuron; occurs in frontal cortex) PMID:11356863; IMP (occurs in GABAergic neuron; occurs in globus pallidus) PMID:14684868
- Gabrb3 (GABRB3, gamma-aminobutyric acid type A receptor subunit beta 3): acts upstream of or within, IMP (part of chemical synaptic transmission) PMID:26627235; IMP PMID:32467926 | acts upstream of or within positive effect, IMP PMID:19846622 | involved in, IMP PMID:19846622
- Glra1 (glycine receptor, alpha 1 subunit): acts upstream of or within, IMP (occurs in CNS neuron (sensu Vertebrata); occurs in spinal cord) PMID:17114051 | involved in, IMP PMID:24801766
- Grik1 (glutamate receptor, ionotropic, kainate 1): acts upstream of or within, IGI with Grik2 (occurs in pyramidal neuron; occurs in hippocampus CA1) PMID:11144357; IMP (occurs in neuron; occurs in dorsal root ganglion) PMID:12223554
- Grik2 (glutamate receptor, ionotropic, kainate 2 (beta 2)): acts upstream of or within, IGI with Adora2a (occurs in GABAergic neuron; occurs in corpus striatum) PMID:10704492; IMP (occurs in GABAergic neuron; occurs in corpus striatum) PMID:10704492; IGI with Grik1 (occurs in pyramidal neuron; occurs in hippocampus CA1) PMID:11144357; IMP (occurs in neuron; occurs in spinal cord dorsal horn) PMID:12223554; 1 more
- Insyn1 (inhibitory synaptic factor 1): involved in, IDA PMID:27609886; IBA
- Insyn2a (inhibitory synaptic factor 2A): involved in, IDA PMID:27609886; IBA
- Nlgn3 (neuroligin 3): acts upstream of or within, IMP PMID:17823315 | involved in, IMP PMID:21808020; IMP (occurs in somatosensory cortex) PMID:21808020; ISO
- Npas4 (neuronal PAS domain protein 4): acts upstream of or within, IMP PMID:24201284 | involved in, IMP PMID:18815592; IMP PMID:24855953
- Syt1 (synaptotagmin I): involved in, ISO; IEA

Shown not to apply (1):
- Nlgn1 (neuroligin 1): involved in, IMP PMID:17582332

GO term: inhibitory postsynaptic potential
A process that causes a temporary decrease in postsynaptic membrane potential due to the flow of negatively charged ions into the postsynaptic cell. The flow of ions that causes an IPSP is an inhibitory postsynaptic current (IPSC) and makes it more difficult for the neuron to fire an action potential.
Identifier: GO:0060080
Synonyms: regulation of inhibitory post-synaptic membrane potential
Parent terms: is a regulation of postsynaptic membrane potential; part of chemical synaptic transmission, postsynaptic
